Organism: Mus musculus (genes given as human orthologs)
Source: Harmonizome dataset MGI Mouse Phenotype Associations 2023
Set type: phenotype
Association: gene-phenotype associations from phenotyping studies of knockout mice
Measurement: association by various assays depending on phenotype

Genes (23):
ARPC1B, C9orf72, CD22, COG6, DIAPH1, DPH6, DUOXA2, HBS1L, LAIR2, LTN1, MMP20, NCF2, NUP210, PAX5, PIK3R1, SACK1H, SIGLEC16, SIK3, SPRED1, TAP1, THEMIS, ZAP70, ZSCAN10

Set: increased CD4-positive, CD25-positive, alpha-beta regulatory T cell number
a greater number of the CD4-positive, CD25-positive T cell subset which regulates overall immune responses as well as the responses of other T cell subsets through direct cell-cell contact and cytokine release (Mammalian Phenotype Ontology, MP_0010168)
